Disease: multiple chemical sensitivity
Species: Homo sapiens
Database: Alliance of Genome Resources disease annotations
Description: A syndrome that is an adverse physical reaction to low levels of many common chemicals.
Identifier: DOID:4661
Synonyms: 20th century disease; chemical AIDS; idiopathic environmental illness; idiopathic environmental intolerance; multiple chemical sensitivities; multiple chemical sensitivity syndrome
Parent terms: is a syndrome; is a Environmental Illness
Evidence codes: IAGP association of genotype and phenotype

Associated genes (1):
- CYP2C19 (cytochrome P450 family 2 subfamily C member 19): implicated, IAGP PMID:23936614
